Transcription factor: STAT6 (signal transducer and activator of transcription 6)
Species: Homo sapiens
Database: ChEA3 tissue library, heart
Content: genes co-expressed with the factor in samples of this tissue

Co-expressed genes (300):
SDF4, NADK, TBC1D9B, SFXN3, TRIM26, SHFL, RELA, SLC38A10, PIP5K1C, TNFRSF1A, MAPK3, VPS26B, GALNS, TATDN2, RBCK1, BSDC1, LZTR1, SNX33, HDAC7, CTSA, MYO9B, ZDHHC5, SSH3, LY6E, AP2A1,
GRINA, CD99L2, IKBKB, MVP, RIC8A, SIDT2, TMEM214, RAB5C, JOSD1, TMEM115, CD99, ARSA, CYB561D1, CLSTN1, LMF2, SRPRA, GMPPA, AP2A2, MTMR11, NPR2, GAK, IDUA, TADA3, WBP1L, CANT1,
INF2, TMEM184B, RHOC, TMEM43, NUCB1, CSF1, CCM2, GPAT4, SGSH, RASA3, AKT1S1, TMBIM1, SYVN1, CTTN, GNA11, TBC1D20, CAMKK2, TYK2, ZNF783, BLOC1S3, IL10RB, AUP1, SCAMP4, SLC12A9, MGAT4B,
PLOD3, PLEKHO2, RNF145, CLPTM1, LRP5, SZRD1, LTBR, SLC35C1, SIRT7, MAN2B2, ARHGDIA, CDIPT, PEPD, MAN2B1, NUMBL, EHD2, PEF1, CC2D1B, RETREG2, ATP13A1, BCAP31, ABHD14B, SCARB2, IRAK1, HECTD3,
RXRB, SUMF2, TECPR1, STX5, SKI, RPS6KA4, PTTG1IP, GNPTG, ERGIC1, CLCN7, FKBP9, ROM1, CDC37, GRN, ATP6AP1, GNB2, OSBPL5, SYDE1, PRR14, RNPEP, CALHM2, NAGLU, VAMP3, HARS1, SLC12A4,
ARFIP2, AP5Z1, ARHGEF1, IGFBP4, ACTR1A, PDGFRB, TCTA, FRMD8, ABCC10, SSU72, UBE2Z, TMEM150A, ANAPC2, USP20, COLGALT1, TBC1D10B, SELENOM, PMM1, TPD52L2, IFFO1, TEX261, PNPLA6, GAA, MAN1B1, TRIM3,
PIAS3, PACS1, PPM1M, SEC24C, NCDN, ABCF2, GOLGA2, EML3, CYB5R3, PPP6R2, NDRG1, UBAP1, GDI1, TOLLIP, VKORC1, SCAMP2, SNX9, EFEMP2, MYO1C, IP6K1, RER1, NCSTN, SLC8B1, DCTD, PXN,
MBD1, PTPN23, SUPT5H, LDLRAP1, TAX1BP3, ERCC5, GNAI2, P4HB, PML, GLTP, RFTN1, CIC, TIMP1, TSPAN17, TMEM250, YIPF1, PLXNB2, TM9SF1, STAT2, SHROOM1, TRAPPC3, HMGXB3, ABCA2, HS1BP3, FEZ1,
MUM1, IMPDH1, GUK1, TMEM230, PLBD2, FBLN2, APH1A, GPR137, MOGS, NAGK, SMPD1, ARHGAP23, GPX1, LMAN2, RAC2, ABCB8, TRADD, CD151, ALG12, CTIF, CHPF, CARD19, PARP3, ZDHHC8, TCIRG1,
GORASP1, CAPZB, NECAP2, SEC16A, ABCC1, MBTPS1, ZFYVE1, EPHX1, CYTH3, B3GAT3, DDX49, TMEM165, FAM234A, ARPC3, SLC39A7, TAPBP, GPR108, MED15, RHOG, NAGPA, HPS1, HGSNAT, SLC61A1, SHC1, TPRA1,
DDOST, LSS, TXNDC11, TFE3, CNPY4, MPV17, STIMATE, TBC1D10A, SKIC2, FAM193B, RABAC1, ASCC2, STARD3, MXRA8, PRAF2, RNF135, NAIF1, TMCO4, IRF9, ZNF862, RAB11FIP5, CSNK1D, TBC1D17, RUSF1, GSS,
CTSB, TRPC4AP, GHDC, RRAGA, GIPC1, PLOD1, CNTNAP1, TBC1D13, YIF1A, PPP1R11, AP2M1, SIGMAR1, KCTD17, PIGG, GRB2, ELOVL1, CDC42EP1, GANAB, B4GALT3, TESK1, MYL12B, NDEL1, MLLT1, HSBP1L1, EHD1
